Organism: Homo sapiens
Source: Gene Ontology annotations
Aspect: biological process
Evidence codes: IEA electronic annotation; ISS sequence or structural similarity

Genes annotated directly (1):
- IRF7 (interferon regulatory factor 7): involved in, ISS; IEA

Further genes annotated to more specific terms (1):
SARM1

GO term: regulation of MyD88-independent toll-like receptor signaling pathway
Any process that modulates the frequency, rate, or extent of MyD88-independent toll-like receptor signaling pathway.
Identifier: GO:0034127
Synonyms: regulation ofMyD88-independent TLR signaling pathway; regulation ofMyD88-independent toll-like receptor signalling pathway
Parent terms: is a regulation of toll-like receptor signaling pathway
Regulates: regulates MyD88-independent toll-like receptor signaling pathway
Child terms with annotated genes: negative regulation of MyD88-independent toll-like receptor signaling pathway (1)
